GO term: cellular response to dopamine
Species: Rattus norvegicus
Database: Gene Ontology annotations
Description: Any process that results in a change in state or activity of a cell (in terms of movement, secretion, enzyme production, gene expression, etc.) as a result of a dopamine stimulus.
Identifier: GO:1903351
Parent terms: is a cellular response to catecholamine stimulus; is a response to dopamine
Child terms with annotated genes: serotonin receptor signaling pathway (13); G protein-coupled dopamine receptor signaling pathway (27)
Aspect: biological process
Evidence codes: IDA direct assay; IEA electronic annotation; IEP expression pattern; IMP mutant phenotype; ISO sequence orthology; ISS sequence or structural similarity

Genes annotated directly (9):
- Dnm2 (dynamin 2): involved in, IDA PMID:12205083
- Gnal (G protein subunit alpha L): involved in, IMP PMID:31678405; IEA
- Gsk3b (glycogen synthase kinase 3 beta): involved in, IEP PMID:20007479
- Hcn3 (hyperpolarization-activated cyclic nucleotide-gated potassium channel 3): involved in, IEP PMID:19320057
- Hdac2 (histone deacetylase 2): involved in, IEP PMID:15731170
- Id1 (inhibitor of DNA binding 1): involved in, IEP PMID:20600660
- Lrrk2 (leucine-rich repeat kinase 2): involved in, IEA; ISO
- Sin3a (SIN3 transcription regulator family member A): involved in, IEP PMID:15731170
- Tgm2 (transglutaminase 2): involved in, ISS; ISO

Further genes annotated to more specific terms (37):
- Htr4 (5-hydroxytryptamine receptor 4)
- Htr2c (5-hydroxytryptamine receptor 2C)
- Htt (huntingtin)
- Adcy6 (adenylate cyclase 6)
- Rgs9 (regulator of G-protein signaling 9)
- Gnaq (G protein subunit alpha q)
- Htr3a (5-hydroxytryptamine receptor 3A)
- Htr1a (5-hydroxytryptamine receptor 1A)
- Ptger1 (prostaglandin E receptor 1)
- Adcy5 (adenylate cyclase 5)
- Gnb5 (G protein subunit beta 5)
- Gnai1 (G protein subunit alpha i1)
- Htr2a (5-hydroxytryptamine receptor 2A)
- Ncstn (nicastrin)
- Drd2 (dopamine receptor D2)
- Drd5 (dopamine receptor D5)
- Htr6 (5-hydroxytryptamine receptor 6)
- Htr3b (5-hydroxytryptamine receptor 3B)
- Htr2b (5-hydroxytryptamine receptor 2B)
- Slc1a1 (solute carrier family 1 member 1)
- Gna15 (G protein subunit alpha 15)
- Drd1 (dopamine receptor D1)
- Oprm1 (opioid receptor, mu 1)
- Gna11 (G protein subunit alpha 11)
- Gna12 (G protein subunit alpha 12)
- Drd3 (dopamine receptor D3)
- Drd4 (dopamine receptor D4)
- Gper1 (G protein-coupled estrogen receptor 1)
- Gnas (GNAS complex locus)
- Htr7 (5-hydroxytryptamine receptor 7)
- Dorip1 (dopamine receptor interacting protein 1)
- Slc6a4 (solute carrier family 6 member 4)
- Gnao1 (G protein subunit alpha o1)
- Nherf1 (NHERF family PDZ scaffold protein 1)
- Klf16 (KLF transcription factor 16)
- Flna (filamin A)
- Gna14 (G protein subunit alpha 14)
